# neuronal cell body membrane

Organism: Mus musculus
Source: Gene Ontology annotations
Aspect: cellular component
Evidence codes: IBA biological aspect of ancestor; IDA direct assay; IEA electronic annotation; ISO sequence orthology; ISS sequence or structural similarity

The plasma membrane of a neuron cell body - excludes the plasma membrane of cell projections such as axons and dendrites.

Genes annotated directly (18):
- Dab2ip (disabled 2 interacting protein): located in, IDA PMID:23056358
- Cd22 (CD22 antigen): located in, IDA (part of CNS neuron (sensu Vertebrata); part of dorsal striatum; part of CNS neuron (sensu Vertebrata); part of ventral striatum; part of CNS neuron (sensu Vertebrata)) PMID:15095367
- Kcnc3 (potassium voltage gated channel, Shaw-related subfamily, member 3): is active in, IBA | located in, IDA (part of granule cell) PMID:18682278; IDA (part of Purkinje cell) PMID:18682278; IEA
- Kcnb1 (potassium voltage gated channel, Shab-related subfamily, member 1): is active in, IBA | located in, IDA PMID:22056818; ISS; ISO; IEA
- Mrgpra3 (MAS-related GPR, member A3): located in, IDA PMID:20004959
- Adcy8 (adenylate cyclase 8): located in, IDA PMID:14585998; ISO; IEA
- Kcnc4 (potassium voltage gated channel, Shaw-related subfamily, member 4): is active in, IBA
- Kcne3 (potassium voltage-gated channel, Isk-related subfamily, gene 3): located in, ISS; IEA; ISO
- Kcna2 (potassium voltage-gated channel, shaker-related subfamily, member 2): located in, IDA PMID:8046438
- Kcnc2 (potassium voltage gated channel, Shaw-related subfamily, member 2): is active in, IBA | located in, IDA PMID:10531438; ISS; ISO; IEA
- Kcnc1 (potassium voltage gated channel, Shaw-related subfamily, member 1): is active in, IBA | located in, IDA (part of granule cell) PMID:18682278; ISO; IEA
- Amigo1 (adhesion molecule with Ig like domain 1): is active in, IBA | located in, IDA PMID:22056818
- Kcnb2 (potassium voltage gated channel, Shab-related subfamily, member 2): located in, ISS; ISO; IEA
- Slc4a8 (solute carrier family 4 (anion exchanger), member 8): located in, IDA PMID:18359573
- Flrt1 (fibronectin leucine rich transmembrane protein 1): located in, IDA PMID:20421966
- Piezo2 (piezo-type mechanosensitive ion channel component 2): located in, IDA PMID:38568807
- Slc6a2 (solute carrier family 6 (neurotransmitter transporter, noradrenalin), member 2): is active in, IBA
- Cadm2 (cell adhesion molecule 2): is active in, IBA | located in, ISO

Genes annotated directly: located in, ISS; ISO (4):
- Kcnd2 (potassium voltage-gated channel, Shal-related family, member 2)
- Rgs8 (regulator of G-protein signaling 8)
- Thy1 (thymus cell antigen 1, theta)
- Unc5a (unc-5 netrin receptor A)

Genes annotated directly: located in, ISO; IEA (4):
Aqp1 Gabra5 Reg1 Tacr3

Genes annotated directly: located in, ISO (12):
- Insr (insulin receptor)
- Gria1 (glutamate receptor, ionotropic, AMPA1 (alpha 1))
- Kcnj6 (potassium inwardly-rectifying channel, subfamily J, member 6)
- Cx3cr1 (C-X3-C motif chemokine receptor 1)
- Gabra6 (gamma-aminobutyric acid type A receptor subunit alpha 6)
- Atp2b1 (ATPase, Ca++ transporting, plasma membrane 1)
- Adrb2 (adrenergic receptor, beta 2)
- Il6ra (interleukin 6 receptor, alpha)
- Il6st (interleukin 6 signal transducer)
- Ngfr (nerve growth factor receptor (TNFR superfamily, member 16))
- Atp2b2 (ATPase, Ca++ transporting, plasma membrane 2)
- Hpca (hippocalcin)

Identifier: GO:0032809
Synonyms: neuron cell body membrane; neuronal cell soma membrane
Parent terms: is a cell body membrane; part of neuronal cell body
